Organism: Homo sapiens
Source: Harmonizome dataset HuGE Navigator Gene-Phenotype Associations
Set type: phenotype
Association: gene-phenotype associations by automated GWAS curation
Measurement: genetic association by text-mining

Genes (11):
CTLA4, F7, GSTM1, GSTP1, GSTT1, IFNL3, MTHFR, MTTP, NAT2, SOD2, TP53

Set: Hepatitis, Chronic
